Organism: Rattus norvegicus
Source: SMPDB, Enrichment Map gene sets
Note: members projected from human orthologs

Genes (15):
- Amdhd2 (amidohydrolase domain containing 2)
- Chit1 (chitinase 1)
- Cmas (cytidine monophosphate N-acetylneuraminic acid synthetase)
- Gfpt1 (glutamine fructose-6-phosphate transaminase 1)
- Gne (glucosamine (UDP-N-acetyl)-2-epimerase/N-acetylmannosamine kinase)
- Gnpnat1 (glucosamine-phosphate N-acetyltransferase 1)
- Hexa (hexosaminidase subunit alpha)
- Nagk (N-acetylglucosamine kinase)
- Nanp (N-acetylneuraminic acid phosphatase)
- Nans (N-acetylneuraminate synthase)
- Npl (N-acetylneuraminate pyruvate lyase)
- Pgm3 (phosphoglucomutase 3)
- Renbp (renin binding protein)
- Slc17a5 (solute carrier family 17 member 5)
- Uap1 (UDP-N-acetylglucosamine pyrophosphorylase 1)

Pathway: Sialuria or French Type Sialuria
Identifier: SMP0000216
